Organism: Homo sapiens
Source: DisGeNET, all sources
Class: Disease or Syndrome

Score 0.1 to 0.3 (19):
- MC1R (melanocortin 1 receptor)
- CACNA1F (calcium voltage-gated channel subunit alpha1 F)
- COL4A1 (collagen type IV alpha 1 chain)
- EDNRB (endothelin receptor type B)
- MITF (melanocyte inducing transcription factor)
- OCA2 (OCA2 melanosomal transmembrane protein)
- PAX3 (paired box 3)
- SOX10 (SRY-box transcription factor 10)
- TYR (tyrosinase)
- CNTNAP1 (contactin associated protein 1)
- SLC25A15 (solute carrier family 25 member 15)
- PRPF8 (pre-mRNA processing factor 8)
- BLOC1S6 (biogenesis of lysosomal organelles complex 1 subunit 6)
- SEPSECS (Sep (O-phosphoserine) tRNA:Sec (selenocysteine) tRNA synthase)
- SLC45A2 (solute carrier family 45 member 2)
- EPG5 (ectopic P-granules 5 autophagy tethering factor)
- ADGRV1 (adhesion G protein-coupled receptor V1)
- AFG2A (AAA ATPase AFG2A)
- KIF7 (kinesin family member 7)

Disease: Retinal depigmentation
UMLS: C0151891
